Organism: Homo sapiens
Source: Enrichr library ARCHS4 TFs Coexp
Set type: genes whose expression correlates most with the named gene across public RNA-seq samples
Resource: http://amp.pharm.mssm.edu/archs4

Genes (299):
ABCA2, ADAM11, ADAM22, ADCY1, ADGRB2, ADORA1, AGAP2, AJAP1, AK5, AKAP11, ANK2, ANKRD24, APBA1, APBB1, APLP1, ARHGDIG, ARHGEF25, ARHGEF4, ARHGEF9, ARNT2, ASPNAT, ASTN1, ATP1A3, ATP1B1, ATP1B2,
ATP2B2, ATP2B3, ATP9A, ATRNL1, B3GAT1, BEND6, BRSK1, BSN, C11orf87, CA11, CABP1, CACNB4, CACNG3, CADM2, CADM3, CALM1, CALM3, CALN1, CALY, CAMK2A, CAMK2B, CAMK2N1, CAMKK1, CAMKK2, CASKIN1,
CCK, CDH22, CDK5R2, CEND1, CHD5, CHN1, CHRM1, CLCN4, CLIP3, CLSTN1, CLSTN3, CLVS2, CNDP1, CNKSR2, CNP, CNTN1, CNTNAP1, CPLX1, CPLX2, CREG2, CYP46A1, DDN, DIRAS1, DIRAS2, DLG2,
DLG4, DLGAP1, DLGAP3, DNAJC6, DNM1, DNM3, DOCK3, ENO2, EPB41L1, ERMN, FAIM2, FAM131B, FAM163B, FGF1, FRMPD4, FRRS1L, GABBR1, GABBR2, GABRA1, GABRA4, GABRA6, GABRD, GABRG1, GABRG2, GALNT17,
GAS7, GNAO1, GPR158, GPRC5B, GRIN1, GRIN2A, GRIN2C, GRM4, GRM5, HAPLN4, HCN1, HCN2, HPCA, HPCAL4, HSPA12A, HTR5A, IDS, IQSEC2, IQSEC3, JPH3, JPH4, KCNA1, KCNA2, KCNB1, KCNC1,
KCNC2, KCNH1, KCNH3, KCNJ4, KCNJ9, KCNMA1, KCNQ2, KCNS1, KCNS2, KCNT1, KCNV1, KIAA0513, KIAA1549L, KIF1A, KIF3C, KIF5A, KNDC1, LGI3, LMTK1, LONRF2, LRTM2, LYNX1, MAG, MAP1A, MAPK8IP1,
MAPK8IP2, MAPRE3, MBP, MCF2L, MGAT5B, MICU3, MOBP, MPPED1, MTURN, MYO5A, MYRIP, NALCN, NAP1L2, NAPB, NCDN, NCS1, NDRG2, NDRG4, NECAB1, NFASC, NGEF, NMNAT2, NPTX1, NPTXR, NRGN,
NRXN2, NXPH3, OLFM1, OPALIN, OPCML, OTUD7A, PACSIN1, PAQR6, PCDHGC5, PDZD4, PEX5L, PHF24, PHYHIP, PITPNM3, PLCB1, PLEKHB1, PLP1, PNMA2, PNMA8B, PPFIA4, PPP2R2C, PPP3R1, PREPL, PRKACB, PRKAR1B,
PRKCE, PRKCZ, PRNP, PRRT1, PRRT2, PSD, PSD3, PTGDS, QDPR, RAB3A, RAB6B, RAP1GAP, RAPGEF4, RAPGEF5, RASGRF1, RBFOX1, RBFOX3, RCAN2, RIMS3, RP5-1187M17.10, RPH3A, RTN3, RUNDC3A, SCAMP5, SCD5,
SCN1A, SCN1B, SCN2A, SCN2B, SCN8A, SEC14L5, SECISBP2L, SEPTIN4, SEPTIN5, SEPTIN8, SERPINI1, SH3GL2, SHANK1, SHC3, SLC12A5, SLC17A7, SLC1A2, SLC22A17, SLC24A2, SLC25A23, SLC4A10, SLC6A17, SLC6A7, SLC8A2, SMIM10L2A,
SMIM43, SNAP25, SNAP91, SNCB, SNPH, SORT1, SPARCL1, SPOCK1, SPRYD3, SPTBN4, SRCIN1, ST8SIA3, STX1A, STX1B, STXBP1, STXBP5L, SULT4A1, SV2A, SYN1, SYN2, SYNGR1, SYNJ1, SYNPR, SYP, SYT1,
SYT11, SYT16, TCEAL6, TEF, TMEM130, TMEM151A, TMEM151B, TMEM178A, TMEM59L, TMOD2, TPPP, TSPAN7, TSPYL4, TTBK1, TTLL7, TUBB4A, UNC13A, UNC5A, UNC80, VAMP2, VSNL1, VXN, YWHAG, YWHAH

Gene list: ZNF365 human tf ARCHS4 coexpression
